# INHERITED METABOLIC DISORDER

Organism: Homo sapiens
Source: Enrichr library Jensen DISEASES Curated 2025
Set type: genes associated with a disease
Resource: http://diseases.jensenlab.org/

Genes (592):
ALMS1, ADIPOQ, CELA2A, GCH1, MTRR, PHKG2, MTHFR, PDX1, STX5, CPT1A, SLC30A10, STT3A, PTS, NDUFS6, MBOAT7, CAD, ABAT, NDUFV2, TIMMDC1, CYP2A6, GALNT3, TPK1, SLC35A1, ALDH4A1, AASS,
COX14, TAT, DHRSX, AKR1D1, GNPTAB, COQ8A, PET117, ASS1, APOC3, CAMLG, MAGT1, NDUFB10, HIBCH, PDSS2, DPYD, ATP7B, PGAM2, NDUFB11, MAOA, BSCL2, COQ9, AGRN, ALB, BTD, POR,
IL31RA, LIPT1, TTC19, APRT, PFKM, SUCLG1, PNPT1, IER3IP1, PEX2, HMBS, AUH, ITPR3, MCCC1, COG7, SLC25A13, HADHA, SRD5A3, SDC1, PSAP, APOB, ABHD5, GALNT2, DNAJC5, MOCOS, ETFB,
CLCN6, COQ2, EARS2, PTPRN2, DLD, PRODH, HPD, CYP2C9, PNPO, GNE, CDKAL1, ABCC2, APP, STAT3, PNPLA6, PHYH, ALG8, HPRT1, GATM, PEPD, PHKA1, ATP6AP2, PNPLA3, EDEM3, PRKAG2,
HADH, SERAC1, HLA-DRB1, ACADVL, ELAC2, AMPD1, IDH2, SURF1, COA3, MVK, ALDOB, APOA1, SCO1, EEF1A1, PEX5, TM6SF2, GALT, FAH, CACNA1S, MPDU1, HBZ, ALG13, ALAD, COXFA4, MFSD8,
MCF2L2, LRPPRC, TTR, MMAB, MMADHC, GNA11, PHKA2, POLG, GET4, ABCA1, ATP13A2, MCCC2, KCNJ11, LDHA, PGK1, CLN3, PEX12, ALG6, RNF216, SAA2, GSK3B, MCEE, DCAF17, IRS1, HOGA1,
PEX3, G6PD, TPI1, NARS2, ZFP57, PDSS1, COX5A, RRM2B, AGL, NUBPL, CALU, FMO3, SGSH, XDH, GRHPR, GLB1, IDUA, APCS, CTLA4, SUOX, ALDH5A1, PTPRN, SLC35A2, COX6B1, GALE,
DCXR, SLC2A4, ASL, CTNS, GTPBP3, SCO2, ACADS, GLUD1, OAS1, COA7, ADRB3, GCGR, UQCRB, ARSK, GBE1, HFE, AZGP1, GPC1, TRIB1, GCKR, SLC40A1, CLEC16A, MAN2B1, GFM1, AGXT,
ARSB, NDUFA10, UCP2, PET100, CST3, AMT, SLC25A19, ACAD9, NDUFAF3, GCK, HEXB, PYGM, TPMT, SDC3, SLC37A4, PCCA, ECM1, WFS1, PCYT1A, SDHA, LBR, CLN6, AMACR, CAPN10, COA6,
GALK1, MMAA, COQ7, LDLR, SLC7A7, PEX11B, GRN, CP, MANF, NDUFV1, PGM1, LIPA, COQ8B, MGAT2, APOC2, MMUT, BLK, ETFA, COG1, ABCC8, SLC46A1, GSN, TCN2, LCAT, IVD,
TCF7L2, SLC16A11, DGUOK, ABCB1, NDUFAF5, B4GALT1, AGA, ATP7A, ARG1, CYP4F2, FTCD, COA5, IL6, COQ4, TRMT10A, TRMU, PPM1K, CAV3, B3GLCT, TSFM, VMA22, SERPINA3, SLC39A14, ARSA, DUT,
PAX4, PPA2, PMM2, CPOX, L2HGDH, MCM6, STT3B, GALNS, CAT, FCSK, TMEM165, COX8A, ACTB, ALG9, SLC22A5, ALG2, DLAT, ITM2B, ALDOA, EPM2A, FOXP3, CLN8, COA8, COG3, TACO1,
MAPK8IP1, LIPE, PTPN22, VMA12, NDUFS7, NUS1, CTSA, KRT1, SSR4, PPOX, TYMP, CTSF, SLC25A1, DPM1, OSMR, FGF23, NDUFA12, D2HGDH, CLPS, GNPTG, APPL1, FUCA1, DOLK, NDUFS2, SDHAF1,
CYP27A1, TWNK, DPM2, SLC39A8, COG8, PEX16, SUMF1, FUT8, PEX10, SLC7A9, C3, AHCY, CAV1, GFM2, SMPD1, FBXL4, LAMP2, UCP3, KCTD7, UQCRC2, CD38, DDOST, OTC, GAA, KLF11,
IARS2, IFIH1, LEP, SUGCT, RETN, HSPG2, DYRK1B, UROS, TK2, NAGLU, AIFM1, HBB, FASTKD2, GAMT, NAGS, NDUFB3, KCNQ1, SLC30A8, MPV17, BCS1L, COG2, PEX6, BCKDHB, NDUFA13, F9,
NQO1, GLIS3, APOE, MTFMT, ASAH1, LIAS, PEX7, SUCLA2, DDC, COX20, CCR5, ANGPTL8, MANBA, ATP6AP1, CAVIN1, PTF1A, FGA, HNF1B, HNF1A, ETHE1, NAGA, INS, SLC35C1, NDUFAF6, SUMO4,
PPARG, UQCC2, ENO3, ACAT1, LPL, SLC16A13, PHGDH, COX10, AKT2, ALG11, SLC19A2, PRPS1, TRPM6, PEX19, ACTG1, ACSF3, ANGPTL3, ALG12, PEX26, COQ6, GYG1, SLC6A19, NEU1, NDUFA2, HGSNAT,
NFU1, VPS33A, B2M, FOLR1, RFT1, CLU, CBS, IDS, NDUFS3, GCDH, HLA-DQA1, LECT2, LCT, MOCS2, NDUFAF1, PC, CTSD, DPAGT1, SDC2, SLC6A8, MTNR1B, NDUFAF2, LGALS7, PEX1, HAMP,
MAT1A, ENPP1, GYS1, PEX13, NPC2, OPA3, SAA1, GALC, HGD, DHCR7, PDHA1, CPS1, UGT1A1, SLC19A3, PPP1R15B, MRPL39, SAR1B, GNMT, BCKDHA, KRT5, MOCS1, FARS2, DPM3, GLDC, YIPF5,
PDHX, ACADM, COG6, KL, COG4, PYGL, PHKB, HADHB, IL2RA, VKORC1, NDUFAF4, NDUFA9, MTTP, HLCS, NDUFS4, MCOLN1, SLC16A1, GGCX, PPT1, SLC25A15, HJV, GSS, MIA3, BCAR1, HSD17B4,
HNF4A, DNAJC3, FOXRED1, NGLY1, ALAS2, LYZ, NDUFA1, GYS2, NDUFA11, SH2B3, COG5, DBH, APOA4, HEXA, ALG3, BOLA3, LACRT, INPPL1, ALG1, SLC25A20, GLA, PRNP, PDP1, HSD3B7, ACOX1,
HAL, ACTA2, IGF2BP2, NDUFS1, NDUFS8, GNS, PCSK9, RFX6, PEX14, DMXL2, CLPB, TBC1D4, NEUROD1, GM2A, PPP1R3A, UROD, CPT2, CASR, EIF2AK3, UQCRQ, LAMA1, UCP1, CYC1, NPC1, DNAJC19,
CEL, PDHB, MTR, KRT14, PCCB, CLN5, GPHN, MPI, COX15, LDLRAP1, GUSB, LYRM7, HLA-DQB1, FH, DCD, AGPAT2, TFR2, SI, GSK3A, TIMM8A, DBT, PLAGL1, C9, HYAL1, TMEM126B,
TTPA, ECHS1, IAPP, PAH, SERPINA1, DPYS, CISD2, FECH, INSR, ETFDH, TPP1, SLC3A1, MAFA, APOA2, NDUFB9, SCN4A, QDPR
